Organism: Danio rerio
Source: FishEnrichr library GO Biological Process 2018
Set type: genes annotated to a Gene Ontology biological process

Genes (51):
- sgcd (sarcoglycan, delta (dystrophin-associated glycoprotein))
- myot (myotilin)
- six1b (SIX homeobox 1b)
- smad4a (SMAD family member 4a)
- ttn.2 (titin, tandem duplicate 2)
- aplnrb (apelin receptor b)
- cdkn1a (cyclin dependent kinase inhibitor 1A)
- fxr1 (FMR1 autosomal homolog 1)
- tcf21 (transcription factor 21)
- myl7 (myosin, light chain 7, regulatory)
- sox6 (SRY-box transcription factor 6)
- dmd (dystrophin)
- myog (myogenin)
- itga6a (integrin subunit alpha 6a)
- slc8a4a (solute carrier family 8 member 4a)
- kif5ba (kinesin family member 5B, a)
- dag1 (dystroglycan 1)
- myod1 (myogenic differentiation 1)
- col15a1a (collagen, type XV, alpha 1a)
- gfpt1 (glutamine--fructose-6-phosphate transaminase 1)
- synpo2lb (synaptopodin 2-like b)
- fkrp (fukutin related protein)
- unc45b (unc-45 myosin chaperone B)
- nfixa (nuclear factor I/Xa)
- popdc3 (popeye domain cAMP effector 3)
- bag3 (BAG cochaperone 3)
- cmlc1 (cardiac myosin light chain-1)
- msc (musculin (activated B-cell factor-1))
- six1a (SIX homeobox 1a)
- kif5bb (kinesin family member 5B, b)
- popdc1 (popeye domain cAMP effector 1)
- rbm24a (RNA binding motif protein 24a)
- atp1a2a (ATPase Na+/K+ transporting subunit alpha 2a)
- itga7 (integrin subunit alpha 7)
- hspg2 (heparan sulfate proteoglycan 2)
- mtm1 (myotubularin 1)
- rbm24b (RNA binding motif protein 24b)
- disp1 (dispatched RND transporter family member 1)
- popdc2 (popeye domain cAMP effector 2)
- golga2 (golgin A2)
- pgm5 (phosphoglucomutase 5)
- cryabb (crystallin, alpha B, b)
- smyd2a (SET and MYND domain containing 2a)
- fgfr1a (fibroblast growth factor receptor 1a)
- synpo2la (synaptopodin 2-like a)
- cryaba (crystallin, alpha B, a)
- mstnb (myostatin b)
- ppargc1a (peroxisome proliferator-activated receptor gamma, coactivator 1 alpha)
- ldb3a (LIM domain binding 3a)
- hmgcra (3-hydroxy-3-methylglutaryl-CoA reductase a)
- aplnra (apelin receptor a)

Gene list: striated muscle tissue development (GO:0014706)
